Organism: Homo sapiens
Source: Enrichr library Rummagene kinases
Set type: gene sets mined from supplementary tables of open-access papers
Resource: https://rummagene.com/

Genes (242):
AAK1, ABL1, ABL2, ACVR1, ACVR1B, ACVR2A, ADCK1, AKT1, AKT2, AKT3, AURKA, AXL, BMP2K, BMPR1A, BMPR1B, BMPR2, BMX, BRAF, BRSK2, BTK, BUB1, CAMK1, CAMK1D, CAMK2A, CAMK2D,
CAMK2G, CAMK4, CAMKK2, CASK, CDC42BPA, CDC42BPB, CDK1, CDK10, CDK13, CDK14, CDK16, CDK17, CDK18, CDK2, CDK4, CDK5, CDK6, CDK7, CDK9, CDKL5, CHEK2, CHUK, CLK1, CLK2, CSF1R,
CSK, CSNK1D, CSNK1E, CSNK1G1, CSNK1G3, CSNK2A1, CSNK2A2, CSNK2A3, DAPK3, DDR1, DDR2, DMPK, DYRK1A, EGFR, EIF2AK2, EIF2AK3, EIF2AK4, EPHA1, EPHA2, EPHA3, EPHA4, EPHA7, EPHB1, EPHB2, EPHB3,
EPHB4, ERN1, FER, FES, FGFR1, FGFR2, FGR, FLT4, FRK, FYN, GAK, GRK6, GSK3A, GSK3B, HCK, IGF1R, IKBKB, IKBKE, ILK, INSR, IRAK3, IRAK4, ITK, JAK1, JAK3,
KIT, LATS1, LCK, LIMK1, LIMK2, LRRK2, LYN, MAP2K1, MAP2K2, MAP2K3, MAP2K4, MAP2K5, MAP2K6, MAP3K1, MAP3K11, MAP3K2, MAP3K20, MAP3K3, MAP3K4, MAP3K5, MAP4K3, MAP4K4, MAP4K5, MAPK1, MAPK10,
MAPK11, MAPK14, MAPK3, MAPK7, MAPK8, MAPK9, MARK1, MARK2, MARK3, MELK, MERTK, MET, MINK1, MST1R, MTOR, MYLK, MYLK3, NEK1, NEK3, NEK9, NRK, NUAK1, OBSCN, OXSR1, PAK4,
PDGFRA, PDGFRB, PHKG2, PI4K2B, PI4KA, PIK3C3, PIK3R1, PIK3R4, PIKFYVE, PIP4K2A, PIP4K2B, PIP4K2C, PIP5K1C, PKMYT1, PKN1, PKN2, PLK1, PRKAA1, PRKAA2, PRKACA, PRKACB, PRKCA, PRKCB, PRKCD, PRKCE,
PRKCQ, PRKD1, PRKD2, PRKD3, PRKDC, PRKG1, PTK2, PTK2B, PTK6, PTK7, RIOK2, RIPK1, RIPK2, RIPK3, ROCK1, ROCK2, RPS6KA1, RPS6KA2, RPS6KA3, RPS6KA4, RPS6KA5, RPS6KA6, RPS6KB1, SIK2, SIK3,
SLK, SRC, SRPK1, SRPK2, STK10, STK11, STK16, STK24, STK26, STK3, STK33, STK35, STK38, STK38L, STK39, STK4, STRADA, STRADB, SYK, TAOK1, TAOK2, TAOK3, TBK1, TBXT, TEC,
TEK, TGFBR1, TGFBR2, TLK1, TLK2, TNIK, TNK2, TP53RK, TPTEP2-CSNK1E, TRIM28, TTN, TYK2, ULK3, VRK2, WEE1, WNK2, YES1

Set: PMC7934848-jciinsight-6-143474-s165.xlsx-PDGFRA Vs WT LFQ-Unnamed 64 PDGFRA
Study: PMC7934848
